GO term: single-stranded DNA 3'-5' DNA exonuclease activity
Species: Aspergillus nidulans FGSC A4
Database: Gene Ontology annotations
Description: Catalysis of the sequential cleavage of mononucleotides from a free 3' terminus of a single-stranded DNA molecule.
Identifier: GO:0008310
Synonyms: single-stranded DNA 3'-5' exodeoxyribonuclease activity
Parent terms: is a 3'-5'-DNA exonuclease activity; is a single-stranded DNA exodeoxyribonuclease activity
Aspect: molecular function
Evidence codes: IBA biological aspect of ancestor

Genes annotated directly (2):
- ANIA_00040 (DNA-directed DNA polymerase gamma MIP1): enables, IBA
- pol2: enables, IBA
